tRNA (N(6)-L-threonylcarbamoyladenosine(37)-C(2))-methylthiotransferase activity
Sus scrofa, Gene Ontology annotations

Catalysis of the reaction: N(6)-L-threonylcarbamoyladenosine(37) in tRNA + [sulfur carrier]-SH + AH2 + 2 S-adenosyl-L-methionine = 2-methylsulfanyl-N(6)-L-threonylcarbamoyladenosine(37) in tRNA + [sulfur carrier]-H + 5'-deoxyadenosine + L-methionine + A + S-adenosyl-L-homocysteine + 2 H+.

Identifier: GO:0035598
Synonyms: N6-threonylcarbomyladenosine methylthiotransferase activity; t6A methylthiotransferase activity
Parent terms: is a methylthiotransferase activity; is a catalytic activity, acting on a tRNA
Aspect: molecular function
Evidence codes: IBA biological aspect of ancestor; IEA electronic annotation

Genes annotated directly (1):
- CDKAL1 (CDK5 regulatory subunit associated protein 1 like 1): enables, IEA; IBA
